Organism: Mus musculus
Source: Alliance of Genome Resources curated wild-type expression
Aspect: anatomical structure

Genes expressed here (52):
- Axl (AXL receptor tyrosine kinase): (TS28, knock-in reporter)
- B3galt2 (UDP-Gal:betaGlcNAc beta 1,3-galactosyltransferase, polypeptide 2): (TS28, knock-in reporter)
- Bcl11a (BCL11 transcription factor A): (TS22, knock-in reporter) PMID:27453576
- Bmpr1b (bone morphogenetic protein receptor, type 1B): (TS20, RNA in situ) PMID:7750489
- Crim1 (cysteine rich transmembrane BMP regulator 1): (TS20, knock-in reporter) PMID:17106887; (TS21, RNA in situ) PMID:10642437
- Dach1 (dachshund family transcription factor 1): (TS22, RNA in situ) PMID:10502109
- Dct (dopachrome tautomerase): (TS20, RNA in situ) PMID:11543611
- Dll4 (delta like canonical Notch ligand 4): (TS22, knock-in reporter) PMID:15923152
- Dusp6 (dual specificity phosphatase 6): (TS21, RNA in situ) PMID:12128234; (TS22, RNA in situ) PMID:11960712
- Dusp7 (dual specificity phosphatase 7): (TS22, RNA in situ) PMID:18058922
- Edar (ectodysplasin-A receptor): (TS23, RNA in situ) PMID:26105758
- Edil3 (EGF-like repeats and discoidin I-like domains 3): (TS27, knock-in reporter) PMID:27505251; (TS22, knock-in reporter) PMID:27505251
- Ednra (endothelin receptor type A): (TS23, knock-in reporter) PMID:25772936
- Emilin1 (elastin microfibril interfacer 1): (TS21, RNA in situ) PMID:12475644
- Ephb3 (Eph receptor B3): (TS24, RNA in situ) PMID:7478528
- Ephb4 (Eph receptor B4): (TS24, RNA in situ) PMID:7478528
- Esrp1 (epithelial splicing regulatory protein 1): (TS20, RNA in situ) PMID:23233200
- Eya1 (EYA transcriptional coactivator and phosphatase 1): (TS22, RT-PCR) PMID:26864490; (TS21, RT-PCR) PMID:26864490
- Fgf10 (fibroblast growth factor 10): (TS21, RNA in situ) PMID:10821755
- Fgfr2 (fibroblast growth factor receptor 2): (TS21, RNA in situ) PMID:10821755
- Fzd6 (frizzled class receptor 6): (TS28, knock-in reporter)
- Hoxa1 (homeobox A1): (TS22, RT-PCR) PMID:26864490; (TS21, RT-PCR) PMID:26864490
- Hoxa2 (homeobox A2): (TS21, RT-PCR) PMID:26864490; (TS22, RT-PCR) PMID:26864490
- Jade1 (jade family PHD finger 1): (TS20, knock-in reporter) PMID:14612400
- Lpar1 (lysophosphatidic acid receptor 1): (TS20, RNA in situ) PMID:18924241
- Mab21l2 (mab-21-like 2): (TS21, RNA in situ) PMID:10495284
- Mid2 (midline 2): (TS22, RNA in situ) PMID:10400986
- Mir10a (microRNA 10a): (TS21, RNA in situ) PMID:26864490
- Mir200c (microRNA 200c): (TS21, RNA in situ) PMID:26864490; (TS22, RNA in situ) PMID:26864490
- Mir205 (microRNA 205): (TS22, RNA in situ) PMID:26864490; (TS21, RNA in situ) PMID:26864490
- Mir24-1 (microRNA 24-1): (TS20, RNA in situ) PMID:27471470
- Mir27b (microRNA 27b): (TS20, RNA in situ) PMID:27471470
- Mkks (McKusick-Kaufman syndrome): (TS21, knock-in reporter) PMID:16170314
- Mmp17 (matrix metallopeptidase 17): (TS22, knock-in reporter) PMID:28926609; (TS24, knock-in reporter) PMID:28926609
- P3h1 (prolyl 3-hydroxylase 1): (TS21, RNA in situ) PMID:19652424
- P3h2 (prolyl 3-hydroxylase 2): (TS21, RNA in situ) PMID:19652424
- P3h3 (prolyl 3-hydroxylase 3): (TS21, RNA in situ) PMID:19652424
- Rian (RNA imprinted and accumulated in nucleus): (TS20, RNA in situ) PMID:19194500
- S1pr2 (sphingosine-1-phosphate receptor 2): (TS20, RNA in situ) PMID:18924241
- Sema3a (sema domain, immunoglobulin domain (Ig), short basic domain, secreted, (semaphorin) 3A): (TS20, knock-in reporter) PMID:9331345
- Six1 (sine oculis-related homeobox 1): (TS21, RT-PCR) PMID:26864490; (TS22, RT-PCR) PMID:26864490
- Slit3 (slit guidance ligand 3): (TS21, RNA in situ) PMID:10349621
- Sncg (synuclein, gamma): (TS28, RT-PCR) PMID:18424589
- Sostdc1 (sclerostin domain containing 1): (TS22, RNA in situ) PMID:14623234
- Spred2 (sprouty-related EVH1 domain containing 2): (TS21, knock-in reporter) PMID:20882678; (TS20, knock-in reporter) PMID:20882678
- Tbx2 (T-box 2): (TS20, RNA in situ) PMID:8853987
- Tlx1 (T cell leukemia, homeobox 1): (TS21, RNA in situ) PMID:7908826
- Tob1 (transducer of ErbB-2.1): (TS21, RT-PCR) PMID:26864490; (TS22, RT-PCR) PMID:26864490
- Trarg1 (trafficking regulator of GLUT4 (SLC2A4) 1): (TS28, RT-PCR) PMID:17689857
- Ube3b (ubiquitin protein ligase E3B): (TS28, RT-PCR) PMID:23200864
- Zfp157 (zinc finger protein 157): (TS22, knock-in reporter) PMID:23315963
- Zfp24 (zinc finger protein 24): (TS24, RNA in situ) PMID:18096443; (TS21, RNA in situ) PMID:18096443

Further genes annotated to more specific terms (16):
Bmp5, Ctsk, Dusp9, Ednrb, Efemp2, Efnb1, Fat1, Kit, Msx1, Nefm, Nnat, Pitx2, Ppard, Tgfbr2, Thsd4, Tnfrsf19

Structure: pinna
Identifier: EMAPA:17589
Synonyms: auricle
Parent terms: part of outer ear
Child terms with annotated genes: pinna mesenchyme (12); pinna surface epithelium (6); pinna cartilage (3); pinna muscle (2)
